Organism: Dictyostelium discoideum
Source: Gene Ontology annotations
Aspect: biological process
Evidence codes: IBA biological aspect of ancestor

Genes annotated directly (2):
- fszA (mitochondrial cell division protein): involved in, IBA
- fszB (mitochondrial cell division protein): involved in, IBA

Further genes annotated to more specific terms (70):
- aif (apoptosis inducing factor)
- BRIP1 (DEAD/DEAH box helicase)
- cluA (150 kDa protein)
- DDB_G0268216 (hypothetical protein)
- DDB_G0269498 (hypothetical protein)
- DDB_G0270100 (hypothetical protein)
- DDB_G0270150 (centrosomal protein 103 kDa)
- DDB_G0273139 (hypothetical protein)
- DDB_G0273611 (hypothetical protein)
- DDB_G0275129 (hypothetical protein)
- DDB_G0276779 (WD40 repeat-containing protein)
- DDB_G0276913 (hypothetical protein)
- DDB_G0277133 (SNF7 family protein)
- DDB_G0278587 (hypothetical protein)
- DDB_G0278701 (condensin-2 complex subunit D3)
- DDB_G0279111 (AAA ATPase domain-containing protein)
- DDB_G0279329 (hypothetical protein)
- DDB_G0280249 (hypothetical protein)
- DDB_G0280367 (hypothetical protein)
- DDB_G0281419 (hypothetical protein)
- DDB_G0284139 (hypothetical protein)
- DDB_G0284147 (hypothetical protein)
- DDB_G0284175 (hypothetical protein)
- DDB_G0284219 (hypothetical protein)
- DDB_G0284227 (hypothetical protein)
- DDB_G0284275 (hypothetical protein)
- DDB_G0284387 (hypothetical protein)
- DDB_G0284507 (hypothetical protein)
- DDB_G0285287 (hypothetical protein)
- DDB_G0285313 (hypothetical protein)
- DDB_G0288569 (hypothetical protein)
- DDB_G0288725 (hypothetical protein)
- DDB_G0288819 (hypothetical protein)
- DDB_G0290325 (hypothetical protein)
- DDB_G0290509 (centrosomal protein 55 kDa)
- DDB_G0291285 (hypothetical protein)
- DDB_G0291894 (hypothetical protein)
- DDB_G0292066 (hypothetical protein)
- DDB_G0293984 (condensin-2 complex subunit D3)
- dhcA (cytoplasmic dynein heavy chain)
- dymA (dynamin like protein)
- dymB (dynamin B)
- ercc4 (DNA excision repair protein 4)
- gskA (GSK family protein kinase)
- H3a (histone H3)
- H3b (histone H3)
- H3c (histone H3)
- H3v1 (histone H3 domain-containing protein)
- H3v2 (histone H3 domain-containing protein)
- hop2 (hypothetical protein)
- kif10 (kinesin family member 10)
- kif12 (kinesin family member 12)
- kif13 (kinesin family member 13)
- kif2 (kinesin family member 2)
- kif4 (kinesin family member 4)
- mad1 (mitotic spindle assembly checkpoint protein 1)
- mnd1 (meiotic nuclear division protein 1)
- msh5 (DNA mismatch repair protein)
- mus81 (crossover junction endonuclease)
- ndc80 (kinetochore protein Ndc80)
- nudE (Lis-interacting protein)
- pex11 (peroxin 11)
- rad54 (CHR group protein)
- rad54b (CHR group protein)
- smc2 (structural maintenance of chromosome protein)
- smc4 (structural maintenance of chromosome protein)
- sun1 (SUN domain-containing protein 1)
- top2 (DNA topoisomerase II)
- top2mt (DNA topoisomerase II)
- tubC (gamma tubulin)

GO term: organelle fission
The creation of two or more organelles by division of one organelle.
Identifier: GO:0048285
Parent terms: is a organelle organization
Child terms with annotated genes: mitochondrial fission (3); nuclear division (62); peroxisome fission (5); endosome fission (1)
